# INSOMNIA SYMPTOMS (NEVER/RARELY VS. SOMETIMES/USUALLY)

Organism: Homo sapiens
Source: Enrichr library GWAS Catalog 2025
Set type: genes mapped to variants associated with a trait
Resource: https://www.ebi.ac.uk/gwas

Genes (20):
VRK2, CYP2W1, ZNF585B, KLHDC8B, ACTR1A, MYO1H, MEIS1, PML, MDGA1, PHF2, RBM6, PBRM1, DAB1, FOXP2, ELAVL2, OAZ3, SMAD5, ASCC3, NT5C2, NAV1
